microRNA set: C14orf105
Species: Homo sapiens
Database: miEAA, NPInter mature

microRNAs (3):
hsa-miR-204-3p hsa-miR-211-3p hsa-miR-212-5p
